Organism: Homo sapiens
Source: TransmiR v3, ChIP-seq

Level 1: binding at a predicted promoter (1):
- hsa-mir-12136

Level 2: binding at a promoter supported by high-throughput data (1):
hsa-mir-4485

Transcription factor: PCGF3 (polycomb group ring finger 3)
